# occipital arch cartilage

Organism: Danio rerio
Source: Alliance of Genome Resources curated wild-type expression
Aspect: zebrafish anatomy

Cranial cartilage which is a paired anterodorsal projection of the posterior end of the parachordal cartilage. It lies lateral to the notochord, just anterior to the posterior tip of the otic capsule. The bilaterally paired occipital arch cartilages fuse anterodorsally to the posterior edges of the auditory capsules and meet medially as the tectum synoticum (by 12 dpf).

Genes expressed here (1):
- ucmab (upper zone of growth plate and cartilage matrix associated b): (Larval:Day 5, RNA in situ) PMID:21839171

Identifier: ZFA:0001504
Synonyms: occipital arch cartilages
Parent terms: is a chondrocranium cartilage; part of neurocranium
